Disease: hypophosphatasia
Species: Xenopus laevis
Database: Alliance of Genome Resources disease annotations
Description: A syndrome characterized by disruption of mineralization of bones and teeth that has material basis in mutation in the ALPL gene on chromosome 1p36.12.
Identifier: DOID:14213
Synonyms: deficiency of alkaline phosphatase; hypophosphatasias
Parent terms: is a autosomal genetic disease; is a syndrome; is a metal metabolism disorder
Child terms with annotated genes: adult hypophosphatasia (2); infantile hypophosphatasia (2); childhood hypophosphatasia (2)
Evidence codes: IEA electronic annotation

Associated genes (2):
- alpl.L (alkaline phosphatase, liver/bone/kidney L homeolog): implicated via orthology, IEA based on ALPL (Hsa)
- alpl.S (alkaline phosphatase, liver/bone/kidney S homeolog): implicated via orthology, IEA based on ALPL (Hsa)
